Organism: Homo sapiens
Source: Harmonizome dataset DisGeNET Gene-Disease Associations
Set type: disease
Association: gene-disease associations curated from genetic association studies
Measurement: genetic association by data aggregation from genome-wide association and other genetic association studies

Genes (77):
ABCB6, ABO, ACAN, ADAMTS3, ADAMTS4, ADIPOQ, AKT1, BGN, BMP4, BMP6, C4BPA, CALCA, CARD14, CAT, CD44, CGA, COL1A1, COL5A1, CTSK, CTSL, CYP19A1, DCN, ELN, ESR1, ESR2,
FCRL3, FGF10, FGF3, FOXP3, GDF7, HMGB1, HPGD, IKBKB, IL17A, IL17B, IL1A, IL1B, IL20, IL33, IL6, KDR, KLF6, LMO2, MAPK3, MMP1, MMP13, MMP2, MMP3, MMP8, MMP9,
MTOR, NOX4, NT5C2, P3H3, PRDX2, PRNP, PTGER4, PTGIS, PTK2, RBFOX2, S100A12, S100A8, S100A9, SEMA4B, SMARCD1, SPP1, TAC1, TH, THBS2, THBS4, TIMP2, TNC, TNF, TP53, TRABD,
VCAN, VEGFA

Set: Tendinopathy
Link: https://www.disgenet.org/browser/0/1/0/C1568272
